Compound: Kinome_924
Species: Homo sapiens
Database: DSigDB
Evidence: kinase inhibitor profiling, Roche panel

Targets (1):
- CDC7 (cell division cycle 7): Ki 0.398107 nM
